# negative regulation of transcription by RNA polymerase II

Organism: Arabidopsis thaliana
Source: Gene Ontology annotations
Aspect: biological process
Evidence codes: IBA biological aspect of ancestor; IDA direct assay; IEA electronic annotation; IMP mutant phenotype

Any process that stops, prevents, or reduces the frequency, rate or extent of transcription mediated by RNA polymerase II.

Genes annotated directly (23):
- AT2G33620 (AT hook motif DNA-binding family protein): involved in, IMP PMID:40074748
- AT2G40630 (Uncharacterized conserved protein (UCP030365)): involved in, IMP PMID:35759663
- AT2G47870 (Thioredoxin superfamily protein): acts upstream of or within, IDA PMID:22207719
- AT3G21460 (Glutaredoxin family protein): acts upstream of or within, IDA PMID:22207719
- AT3G52250 (Duplicated homeodomain-like superfamily protein): acts upstream of or within, IDA PMID:23349639
- AT3G62930 (Thioredoxin superfamily protein): acts upstream of or within, IDA PMID:22207719
- AT3G62950 (Thioredoxin superfamily protein): acts upstream of or within, IDA PMID:22207719
- AT4G15690 (Thioredoxin superfamily protein): acts upstream of or within, IDA PMID:22207719
- AT5G05800 (Myb/SANT-like DNA-binding domain protein): involved in, IDA PMID:25707794
- AT5G18600 (Thioredoxin superfamily protein): acts upstream of or within, IDA PMID:22207719
- AT5G47390 (myb-like transcription factor family protein): acts upstream of or within, IMP PMID:24806884
- ELF3 (hydroxyproline-rich glycoprotein family protein): involved in, IDA PMID:21236673; IBA
- ELF4 (EARLY FLOWERING-like protein (DUF1313)): involved in, IDA PMID:21236673
- GRX480 (Thioredoxin superfamily protein): acts upstream of or within, IDA PMID:22207719 | involved in, IEA
- GRXS13 (Glutaredoxin family protein): acts upstream of or within, IDA PMID:22207719 | involved in, IEA
- JMJ14 (JUMONJI 14): involved in, IDA PMID:25578968; IMP PMID:31622519
- NAC050 (NAC domain containing protein 50): involved in, IDA PMID:25578968; IBA
- NAC052 (NAC domain containing protein 52): involved in, IDA PMID:25578968; IBA
- PCL1 (Homeodomain-like superfamily protein): involved in, IDA PMID:21236673
- ROXY1 (Thioredoxin superfamily protein): acts upstream of or within, IDA PMID:22207719
- ROXY2 (Thioredoxin superfamily protein): acts upstream of or within, IDA PMID:22207719
- WRKY75 (WRKY DNA-binding protein 75): acts upstream of or within, IMP PMID:24676857
- WSIP2 (WUS-interacting protein 2): involved in, IDA PMID:25035403; IBA

Genes annotated directly: involved in, IBA (25):
HOS15, TPL, SLK3, SNL5, AT1G27240, AT2G25420, SLK1, TPR1, AT1G24220, AT3G28870, FIE, AT5G04395, AT4G32820, AT3G24093, AT2G47210, SNL2, SNL3, AT3G24260, SNL1, SNL6, SEU, SRT1, SNL4, SLK2, AT2G19385

Genes annotated directly: involved in, IEA (4):
AT3G04590, EMB1789, CDF1, SOB3

Complexes and other annotated entities (1):
- Evening Complex: involved in, IDA PMID:21236673

Identifier: GO:0000122
Synonyms: down regulation of transcription from RNA polymerase II promoter; down-regulation of transcription from RNA polymerase II promoter; downregulation of transcription from RNA polymerase II promoter; inhibition of transcription from RNA polymerase II promoter; negative regulation of transcription from Pol II promoter; negative regulation of transcription from RNA polymerase II promoter
Parent terms: is a regulation of transcription by RNA polymerase II; is a negative regulation of DNA-templated transcription
Regulates: negatively regulates transcription by RNA polymerase II
